Organism: Homo sapiens
Source: miRecords validated targets

Validated targets (6):
- SERBP1 (SERPINE1 mRNA binding protein 1): PMID 17637574
- FBXW11 (F-box and WD repeat domain containing 11): PMID 15131085
- CCNE1 (cyclin E1): PMID 20886090
- ICOS (inducible T cell costimulator): PMID 18172933
- CREB1 (cAMP responsive element binding protein 1): PMID 20886090
- CDK2 (cyclin dependent kinase 2): PMID 20886090

microRNA: hsa-miR-103
